5-phosphoribose 1-diphosphate biosynthetic process
Dictyostelium discoideum, Gene Ontology annotations

The chemical reactions and pathways resulting in the formation of 5-phosphoribose 1-diphosphate, also known as 5-phosphoribosyl-1-pyrophosphate.

Identifier: GO:0006015
Synonyms: 5-phosphoribose 1-diphosphate anabolism; 5-phosphoribose 1-diphosphate biosynthesis; 5-phosphoribose 1-diphosphate formation; 5-phosphoribose 1-diphosphate synthesis; 5-phosphoribosyl-1-pyrophosphate biosynthesis; 5-phosphoribosyl-1-pyrophosphate biosynthetic process
Parent terms: is a ribose phosphate biosynthetic process; is a 5-phosphoribose 1-diphosphate metabolic process
Aspect: biological process
Evidence codes: IBA biological aspect of ancestor; IEA electronic annotation; ISS sequence or structural similarity

Genes annotated directly (3):
- prsC (phosphoribosyl pyrophosphate synthetase): acts upstream of or within, ISS | involved in, IBA; IEA
- prsA (phosphoribosyl pyrophosphate synthetase): acts upstream of or within, ISS | involved in, IBA; IEA
- prsB (phosphoribosyl pyrophosphate synthetase): acts upstream of or within, ISS | involved in, IBA; IEA
